SNU-449
Homo sapiens, Harmonizome dataset GDSC Cell Line Gene Expression Profiles

Set type: cell line
Association: gene-cell line associations by differential expression of gene across cell lines
Measurement: gene expression by microarray

High expression (140):
- MAPK7 (mitogen-activated protein kinase 7)
- ADRA1B (adrenoceptor alpha 1B)
- B9D1 (B9 domain containing 1)
- CNTNAP3B (contactin associated protein family member 3B)
- RAB40B (RAB40B, member RAS oncogene family)
- IAPP (islet amyloid polypeptide)
- FRMD4A (FERM domain containing 4A)
- KRTAP5-8 (keratin associated protein 5-8)
- EPN2 (epsin 2)
- PARD3 (par-3 family cell polarity regulator)
- PFKFB3 (6-phosphofructo-2-kinase/fructose-2,6-biphosphatase 3)
- ERCC2 (ERCC excision repair 2, TFIIH core complex helicase subunit)
- HABP4 (hyaluronan binding protein 4)
- FZD2 (frizzled class receptor 2)
- ADAP2 (ArfGAP with dual PH domains 2)
- PADI2 (peptidyl arginine deiminase 2)
- RBPMS (RNA binding protein, mRNA processing factor)
- MORC4 (MORC family CW-type zinc finger 4)
- CACNG4 (calcium voltage-gated channel auxiliary subunit gamma 4)
- IVNS1ABP (influenza virus NS1A binding protein)
- WNT2 (Wnt family member 2)
- BEAN1 (brain expressed associated with NEDD4 1)
- RGS7 (regulator of G protein signaling 7)
- PADI3 (peptidyl arginine deiminase 3)
- CEP250 (centrosomal protein 250)
- RGS9 (regulator of G protein signaling 9)
- BMP5 (bone morphogenetic protein 5)
- KIRREL1 (kirre like nephrin family adhesion molecule 1)
- FGFR1 (fibroblast growth factor receptor 1)
- MSL3 (MSL complex subunit 3)
- AQP1 (aquaporin 1 (Colton blood group))
- MRM1 (mitochondrial rRNA methyltransferase 1)
- ARF6 (ARF GTPase 6)
- PPME1 (protein phosphatase methylesterase 1)
- SCARA3 (scavenger receptor class A member 3)
- ABCA8 (ATP binding cassette subfamily A member 8)
- RGN (regucalcin)
- NMT1 (N-myristoyltransferase 1)
- UTP18 (UTP18 small subunit processome component)
- DDAH2 (DDAH family member 2, ADMA-independent)
- GIP (gastric inhibitory polypeptide)
- COL13A1 (collagen type XIII alpha 1 chain)
- BMP3 (bone morphogenetic protein 3)
- UBTD1 (ubiquitin domain containing 1)
- WHRN (whirlin)
- IRGC (immunity related GTPase cinema)
- FGF5 (fibroblast growth factor 5)
- GNG5 (G protein subunit gamma 5)
- RLN2 (relaxin 2)
- BCO1 (beta-carotene oxygenase 1)
- FXYD2 (FXYD domain containing ion transport regulator 2)
- CDC42BPB (CDC42 binding protein kinase beta)
- NMT2 (N-myristoyltransferase 2)
- OXTR (oxytocin receptor)
- CACNA2D3 (calcium voltage-gated channel auxiliary subunit alpha2delta 3)
- ABCA6 (ATP binding cassette subfamily A member 6)
- GRB14 (growth factor receptor bound protein 14)
- DNM1 (dynamin 1)
- ORC4 (origin recognition complex subunit 4)
- RAB5C (RAB5C, member RAS oncogene family)
- SMARCAL1 (SNF2 related chromatin remodeling annealing helicase 1)
- FARP1 (FERM, ARH/RhoGEF and pleckstrin domain protein 1)
- CNN1 (calponin 1)
- PTH1R (parathyroid hormone 1 receptor)
- MRS2 (magnesium transporter MRS2)
- TMUB2 (transmembrane and ubiquitin like domain containing 2)
- SLCO1A2 (solute carrier organic anion transporter family member 1A2)
- NT5DC3 (5'-nucleotidase domain containing 3)
- CHST7 (carbohydrate sulfotransferase 7)
- HAVCR1 (hepatitis A virus cellular receptor 1)
- PBLD (phenazine biosynthesis like protein domain containing)
- DIO3 (iodothyronine deiodinase 3)
- PAFAH1B3 (platelet activating factor acetylhydrolase 1b catalytic subunit 3)
- FMNL2 (formin like 2)
- OR2S2 (olfactory receptor family 2 subfamily S member 2)
- LTBP2 (latent transforming growth factor beta binding protein 2)
- ATRNL1 (attractin like 1)
- NUP85 (nucleoporin 85)
- MARCHF8 (membrane associated ring-CH-type finger 8)
- HNF1B (HNF1 homeobox B)
- EIF6 (eukaryotic translation initiation factor 6)
- FJX1 (four-jointed box kinase 1)
- PAOX (polyamine oxidase)
- SLC17A3 (solute carrier family 17 member 3)
- ABCB1 (ATP binding cassette subfamily B member 1)
- VASP (vasodilator stimulated phosphoprotein)
- LHX1 (LIM homeobox 1)
- FUT5 (fucosyltransferase 5)
- POLR1G (RNA polymerase I subunit G)
- LPP (LIM domain containing preferred translocation partner in lipoma)
- SYT13 (synaptotagmin 13)
- PDGFB (platelet derived growth factor subunit B)
- PON2 (paraoxonase 2)
- MMP24 (matrix metallopeptidase 24)
- RSU1 (Ras suppressor protein 1)
- VAV3 (vav guanine nucleotide exchange factor 3)
- GTF2H4 (general transcription factor IIH subunit 4)
- SPAG9 (sperm associated antigen 9)
- NR5A2 (nuclear receptor subfamily 5 group A member 2)
- KCNJ8 (potassium inwardly rectifying channel subfamily J member 8)
- SEC14L1 (SEC14 like lipid binding 1)
- PDE1B (phosphodiesterase 1B)
- NENF (neudesin neurotrophic factor)
- ECHDC3 (enoyl-CoA hydratase domain containing 3)
- GPR132 (G protein-coupled receptor 132)
- FLNA (filamin A)
- SAE1 (SUMO1 activating enzyme subunit 1)
- MAOB (monoamine oxidase B)
- DBNDD1 (dysbindin domain containing 1)
- SAP30BP (SAP30 binding protein)
- WNT5B (Wnt family member 5B)
- FANCC (FA complementation group C)
- TGFB1I1 (transforming growth factor beta 1 induced transcript 1)
- PGC (progastricsin)
- SNF8 (SNF8 subunit of ESCRT-II)
- MMS19 (MMS19 cytosolic iron-sulfur assembly component)
- LIMS2 (LIM zinc finger domain containing 2)
- OR12D2 (olfactory receptor family 12 subfamily D member 2)
- BICC1 (BicC family RNA binding protein 1)
- SPON2 (spondin 2)
- NLE1 (notchless homolog 1)
- RPGRIP1 (RPGR interacting protein 1)
- MTCL1 (microtubule crosslinking factor 1)
- PRG3 (proteoglycan 3, pro eosinophil major basic protein 2)
- RABIF (RAB interacting factor)
- PON1 (paraoxonase 1)
- ARSL (arylsulfatase L)
- TAFAZZIN (tafazzin, phospholipid-lysophospholipid transacylase)
- CCNJL (cyclin J like)
- NIPSNAP1 (nipsnap homolog 1)
- DENND2A (DENN domain containing 2A)
- GFRA1 (GDNF family receptor alpha 1)
- PTH2R (parathyroid hormone 2 receptor)
- TMEM40 (transmembrane protein 40)
- PACS2 (phosphofurin acidic cluster sorting protein 2)
- BFSP1 (beaded filament structural protein 1)
- CEP55 (centrosomal protein 55)
- FXYD6 (FXYD domain containing ion transport regulator 6)
- PSG5 (pregnancy specific beta-1-glycoprotein 5)
- PDZD7 (PDZ domain containing 7)

Low expression (108):
- H2BC17 (H2B clustered histone 17)
- TTC4 (tetratricopeptide repeat domain 4)
- LINS1 (lines homolog 1)
- TMEM59 (transmembrane protein 59)
- CRYBB2 (crystallin beta B2)
- ZBTB33 (zinc finger and BTB domain containing 33)
- INTS6 (integrator complex subunit 6)
- PCDH11X (protocadherin 11 X-linked)
- NECAP1 (NECAP endocytosis associated 1)
- NDUFAB1 (NADH:ubiquinone oxidoreductase subunit AB1)
- CHMP4A (charged multivesicular body protein 4A)
- H2AC14 (H2A clustered histone 14)
- PLXNA2 (plexin A2)
- SEC62 (SEC62 preprotein translocation factor)
- SLCO3A1 (solute carrier organic anion transporter family member 3A1)
- PPID (peptidylprolyl isomerase D)
- LMO2 (LIM domain only 2)
- HK2 (hexokinase 2)
- ALG5 (ALG5 dolichyl-phosphate beta-glucosyltransferase)
- GRM8 (glutamate metabotropic receptor 8)
- GALNT7 (polypeptide N-acetylgalactosaminyltransferase 7)
- ACOT11 (acyl-CoA thioesterase 11)
- MRPS31 (mitochondrial ribosomal protein S31)
- NFYB (nuclear transcription factor Y subunit beta)
- UFM1 (ubiquitin fold modifier 1)
- SLC2A5 (solute carrier family 2 member 5)
- SRPRA (SRP receptor subunit alpha)
- PDE4DIP (phosphodiesterase 4D interacting protein)
- FOCAD (focadhesin)
- TMPRSS6 (transmembrane serine protease 6)
- RAB36 (RAB36, member RAS oncogene family)
- ARMCX3 (armadillo repeat containing X-linked 3)
- SOX30 (SRY-box transcription factor 30)
- UBL3 (ubiquitin like 3)
- B4GALT6 (beta-1,4-galactosyltransferase 6)
- NPPA (natriuretic peptide A)
- ATP11B (ATPase phospholipid transporting 11B (putative))
- ZNF230 (zinc finger protein 230)
- KRTAP4-7 (keratin associated protein 4-7)
- LRFN4 (leucine rich repeat and fibronectin type III domain containing 4)
- EDA (ectodysplasin A)
- BTBD1 (BTB domain containing 1)
- DIS3 (DIS3 exosome endoribonuclease and 3'-5' exoribonuclease)
- PIGF (phosphatidylinositol glycan anchor biosynthesis class F)
- FNBP4 (formin binding protein 4)
- HOXA4 (homeobox A4)
- UTP14C (UTP14C small subunit processome component)
- CLINT1 (clathrin interactor 1)
- IFT20 (intraflagellar transport 20)
- CDADC1 (cytidine and dCMP deaminase domain containing 1)
- HOXB9 (homeobox B9)
- SYCP2 (synaptonemal complex protein 2)
- SLC6A2 (solute carrier family 6 member 2)
- CD4 (CD4 molecule)
- MEOX2 (mesenchyme homeobox 2)
- IL7 (interleukin 7)
- SIT1 (signaling threshold regulating transmembrane adaptor 1)
- IGSF6 (immunoglobulin superfamily member 6)
- NUDT21 (nudix hydrolase 21)
- UCHL3 (ubiquitin C-terminal hydrolase L3)
- LIN7C (lin-7 cell polarity scaffold C)
- OSBPL11 (oxysterol binding protein like 11)
- SND1-IT1 (SND1 intronic transcript 1)
- HOXC11 (homeobox C11)
- ING2 (inhibitor of growth family member 2)
- ATF7 (activating transcription factor 7)
- PDE3A (phosphodiesterase 3A)
- POLR3K (RNA polymerase III subunit K)
- ADAM29 (ADAM metallopeptidase domain 29)
- EIF2AK3 (eukaryotic translation initiation factor 2 alpha kinase 3)
- GAS2 (growth arrest specific 2)
- SAP18 (Sin3A associated protein 18)
- CYP2U1 (cytochrome P450 family 2 subfamily U member 1)
- STAP1 (signal transducing adaptor family member 1)
- TMED3 (transmembrane p24 trafficking protein 3)
- CHAT (choline O-acetyltransferase)
- FYN (FYN proto-oncogene, Src family tyrosine kinase)
- PRKAA1 (protein kinase AMP-activated catalytic subunit alpha 1)
- SUCLA2 (succinate-CoA ligase ADP-forming subunit beta)
- GP5 (glycoprotein V platelet)
- PPP1R2 (protein phosphatase 1 regulatory inhibitor subunit 2)
- RAPGEF5 (Rap guanine nucleotide exchange factor 5)
- MDFI (MyoD family inhibitor)
- F12 (coagulation factor XII)
- FOLR1 (folate receptor alpha)
- MYCBP2 (MYC binding protein 2)
- TPTE (transmembrane phosphatase with tensin homology)
- CLCN3 (Cl-/H+ antiporter 3)
- LILRB1 (leukocyte immunoglobulin like receptor B1)
- POLR2C (RNA polymerase II subunit C)
- UGT8 (UDP glycosyltransferase 8)
- GH2 (growth hormone 2)
- ZMYM2 (zinc finger MYM-type containing 2)
- VGF (VGF nerve growth factor inducible)
- ZXDC (ZXD family zinc finger C)
- SRPRB (SRP receptor subunit beta)
- MAGEF1 (MAGE family member F1)
- EED (embryonic ectoderm development)
- ZFC3H1 (zinc finger C3H1-type containing)
- NPHP4 (nephrocystin 4)
- SATB1 (SATB homeobox 1)
- MARF1 (meiosis regulator and mRNA stability factor 1)
- EGF (epidermal growth factor)
- BTG1 (BTG anti-proliferation factor 1)
- H2AC18 (H2A clustered histone 18)
- CBLIF (cobalamin binding intrinsic factor)
- TMEM33 (transmembrane protein 33)
- PARP11 (poly(ADP-ribose) polymerase family member 11)
